Organism: Homo sapiens
Source: miEAA, GO Annotations indirect mature

microRNAs (25):
hsa-let-7e-5p hsa-miR-1206 hsa-miR-124-5p hsa-miR-1257 hsa-miR-1298-5p hsa-miR-1323 hsa-miR-155-5p hsa-miR-186-5p hsa-miR-219b-5p hsa-miR-26b-5p hsa-miR-34a-5p hsa-miR-3611 hsa-miR-409-3p hsa-miR-421 hsa-miR-4272 hsa-miR-4672 hsa-miR-4709-5p hsa-miR-4714-3p hsa-miR-504-5p hsa-miR-505-3p hsa-miR-548o-3p hsa-miR-5587-5p hsa-miR-6768-5p hsa-miR-6853-3p hsa-miR-7159-5p

microRNA set: NADPH peroxidase activity (GO:0050137)
